Organism: Homo sapiens
Source: MSigDB 2026.2.Hs, GO biological process

Members (8):
MAPK15, CHFR, ESPL1, ZWINT, NCAPH, M1AP, TTK, MOS

Gene set: GOBP_MEIOTIC_CHROMOSOME_SEPARATION
meiotic chromosome separation
Exact source: GO:0051307
